Organism: Sus scrofa
Source: Gene Ontology annotations
Aspect: molecular function
Further genes annotated only to more specific terms: 663
Evidence codes: IBA biological aspect of ancestor; IEA electronic annotation

Genes annotated directly (1):
- FITM1 (fat storage inducing transmembrane protein 1): enables, IBA

Genes annotated directly: enables, IEA (10):
ERCC2, NUDT7, BLM, NUDT19, NUDT14, RTEL1, BRIP1, DDX11, HLTF, DHX29

GO term: hydrolase activity, acting on acid anhydrides, in phosphorus-containing anhydrides
Catalysis of the hydrolysis of any acid anhydride which contains phosphorus.
Identifier: GO:0016818
Parent terms: is a hydrolase activity, acting on acid anhydrides
Child terms with annotated genes: pyrophosphatase activity (668); cyclic-GMP-AMP hydrolase activity (2)
